LPAR4 (Homo sapiens): relations recorded in MSigDB transcription factor motif sets

LPAR4 has its expression controlled by CEBPA; ESR1; JUN; MECOM; MEF2A; PDX1; RORA; TBP; TLX2; VSX1.